gga-miR-6575-5p
Gallus gallus, miRDB v6.0

Method: targets predicted by MirTarget, scored from 50 to 100; a score above 80 is most likely real

Predicted targets, score 80 to 90 (60):
- CHAC1 (ChaC glutathione specific gamma-glutamylcyclotransferase 1)
- PTGES3 (prostaglandin E synthase 3)
- ABL1 (ABL proto-oncogene 1, non-receptor tyrosine kinase)
- RGS20 (regulator of G-protein signaling 20)
- GPD2 (glycerol-3-phosphate dehydrogenase 2)
- C8orf37 (C8orf37 homolog)
- LYPD1 (LY6/PLAUR domain containing 1)
- RNF6 (ring finger protein 6)
- NAA25 (N(alpha)-acetyltransferase 25, NatB auxiliary subunit)
- CGRRF1 (cell growth regulator with ring finger domain 1)
- CDC42BPA (CDC42 binding protein kinase alpha)
- NXN (nucleoredoxin)
- ATRNL1 (attractin like 1)
- C1orf198 (C1orf198 homolog)
- TNPO1 (transportin 1)
- UGCG (UDP-glucose ceramide glucosyltransferase)
- TMEM106B (transmembrane protein 106B)
- COL6A1 (collagen type VI alpha 1 chain)
- ADAMTS6 (ADAM metallopeptidase with thrombospondin type 1 motif 6)
- EXPH5 (exophilin 5)
- CHRM4 (cholinergic receptor muscarinic 4)
- CDK6 (cyclin dependent kinase 6)
- MROH7L7 (maestro heat like repeat-containing protein family member 7 like 7)
- SPATA5 (spermatogenesis associated 5)
- PODN (podocan)
- RRAS (related RAS viral (r-ras) oncogene homolog)
- BRINP3 (BMP/retinoic acid inducible neural specific 3)
- UTP18 (UTP18, small subunit processome component)
- BACE1 (beta-secretase 1)
- CHRNA8 (neuronal acetylcholine receptor subunit alpha-7-like)
- THSD7A (thrombospondin type 1 domain containing 7A)
- CLCN3 (chloride voltage-gated channel 3)
- KPNA3 (karyopherin subunit alpha 3)
- LOC422051 (zinc finger protein 91-like)
- DENND6A (DENN domain containing 6A)
- RNF186 (ring finger protein 186)
- FBXO8 (F-box protein 8)
- GRK5 (G protein-coupled receptor kinase 5)
- TMEM204 (transmembrane protein 204)
- CREBRF (CREB3 regulatory factor)
- INSYN2A (inhibitory synaptic factor 2A)
- PPARGC1A (PPARG coactivator 1 alpha)
- CDC37L1 (cell division cycle 37 like 1)
- RNF32 (ring finger protein 32)
- BTF3L4 (basic transcription factor 3 like 4)
- ILKAP (ILK associated serine/threonine phosphatase)
- SYNGAP1 (synaptic Ras GTPase activating protein 1)
- MUC27 (mucin 27, cell surface associated)
- DUS4L (dihydrouridine synthase 4 like)
- RBMS3 (RNA binding motif single stranded interacting protein 3)
- SEC14L1 (SEC14 like lipid binding 1)
- GAPVD1 (GTPase activating protein and VPS9 domains 1)
- ARHGDIA (Rho GDP dissociation inhibitor alpha)
- CMPK1 (cytidine/uridine monophosphate kinase 1)
- RBBP5 (RB binding protein 5, histone lysine methyltransferase complex subunit)
- DCX (doublecortin)
- TOX2 (TOX high mobility group box family member 2)
- SCN5A (sodium voltage-gated channel alpha subunit 5)
- NAA15 (N(alpha)-acetyltransferase 15, NatA auxiliary subunit)
- GPC5 (glypican 5)

Predicted targets, score 90 to 100 (17):
SLC35D3, DPH2, CTH, SEPTIN14, NEURL1, SPTSSB, LOC101749664, HINT3, PUS7L, PNRC1, UBE2G1, FBXW7, WHSC1, S1PR3, SMARCD1, RSBN1L, PRKG1

Transcript models since retired from RefSeq, score 80 or more (44):
XM_003642995, XM_004938794, XM_004941203, XM_004941209, XM_004945948, XM_004947404, XM_004949530, XM_015275682, XM_015278173, XM_015278174, XM_015278175, XM_015278176, XM_015278177, XM_015278178, XM_015278179, XM_015278708, XM_015279041, XM_015279397, XM_015279399, XM_015280747, XM_015280748, XM_015280749, XM_015280771, XM_015280782, XM_015282485,
XM_015283508, XM_015283509, XM_015283510, XM_015283511, XM_015283512, XM_015283514, XM_015283515, XM_015283520, XM_015284574, XM_015285084, XM_015285423, XM_015285697, XM_015286512, XM_015286513, XM_015287037, XM_015287038, XM_015288648, XM_015291208, XM_417574
